Organism: Mus musculus (genes given as human orthologs)
Source: Harmonizome dataset BioGPS Mouse Cell Type and Tissue Gene Expression Profiles
Set type: cell type or tissue
Association: gene-cell type or tissue associations by differential expression of gene across cell types and tissues
Measurement: gene expression by microarray

High expression (1090):
ART3, ACTN2, MYLK3, RBM20, LRRC10, MLIP, DCDC2B, LMOD2, COX6A2, TNNI3K, JAK1, ACTC1, FHL2, STK16, DRC8, FNDC5, NPPA, HSPB7, TECRL, PDGFA, LRRC39, PPP1R3A, MMACHC, MYOZ2, POPDC2,
MYL7, MYL2, MYL3, TTLL1, TRDN, RTN4IP1, SCN5A, ALPK2, LRRC2, NUDT8, CACNA1C, RRAD, MYBPC3, TNNT2, CDNF, TNNI3, PPARGC1A, OR8A1, NPPB, TXLNB, YAE1, CSRP3, MYBPHL, OSBPL1A, RAD23A,
TBX20, FRMD5, IL1RAPL2, NDUFA10, RHOBTB1, IVNS1ABP, NDUFC1, TRMT5, OXLD1, MOV10L1, NEBL, C1QTNF9B, MYZAP, PLN, MYH6, ADPRHL1, RCAN2, YIPF7, RNF122, PTP4A3, CKMT2, BSX, ITGB1BP2, NEXN, COMTD1,
IDH2, MB, D2HGDH, SIRT5, NDUFA5, CLASP1, UQCRFS1, ACOT13, ATP5MC1, ATP5PD, DELE1, ATP5F1C, ATP5PF, MTERF2, COX7A1, NDUFS1, MRPS23, ATP5MJ, COX7B, MYOM2, TMEM143, ATP5PB, MTFP1, ABCC9, COQ7,
GPR82, ATP2A2, PPIF, DLAT, USP13, ANO10, EGFLAM, SPG7, ATP5F1A, COX5A, MTR, NDUFB10, SLC25A11, NDUFB7, FASTK, ECH1, ATP5PO, NDUFS7, SSPN, MRPL42, MRPL55, MIMS1, CHRM2, NDUFA3, KIF13A,
NDUFV1, TRMT2B, PIGM, NDUFA13, TIMM10, ATP5MG, NDUFA2, CPT1B, LBH, LAMA2, COX14, MFN2, SPTBN1, KTN1, UQCRC2, NDUFS2, ALKBH7, COX5B, NDUFA7, PPP1R14C, NDUFA8, NDUFV2, IDH3B, PDHA1, SDHB,
HADHB, UQCR11, IDH3G, NDUFA12, ATP5ME, VEGFB, MRPS35, DLD, UBR2, TMEM126A, NDUFB5, RILPL1, PDRG1, PPM1K, EGLN1, PTGR2, ATP5F1E, NDUFA9, RETREG1, KLHL24, NDUFB11, RILP, LARS2, AP4S1, NDUFS4,
CYCS, GRB14, ANKRD40, COG8, ZBTB38, NDUFB3, ATP5MF, GOLGA4, SDHAF4, QKI, MRPS33, COQ2, TCAIM, LAMB2, DECR1, FXYD1, ACADVL, HSPB6, PDE4DIP, ATP5MC3, PRRG4, UQCRH, COQ9, MMAA, GNPAT,
MRPS15, OXNAD1, SLC25A13, ASB8, ATP5F1B, NIPSNAP2, FITM2, PDLIM5, OXCT1, INSR, UQCC1, NDUFAF1, FMC1, SMIM8, GPAT4, TMEM65, MRPL28, NDUFB6, GPSM1, CHCHD7, COX6C, CACNB2, SHISAL2B, HRC, ABHD18,
ART5, MACROD1, ZNF839, PDSS2, PPCDC, CASQ2, ADGRL4, NOTCH4, MYADML2, XIRP1, XIRP2, GFM1, APOBEC2, FBXO40, MRPL19, P2RX2, IL15, DNTT, GPR119, LIMCH1, RIC8A, TRIM54, FOXJ2, HHATL, PXMP2,
CMC2, C20orf173, TCEA3, SH3BGR, ALPK3, ACRV1, SMYD1, MCTP2, FUNDC2, FITM1, SOX30, CORIN, HIGD1B, PFKFB2, SGCA, INTS7, FABP12, CA14, UNC45B, FHL5, MYOM1, ASB10, ASB14, TTN, CMYA5,
CCL1, COX8BP, SOX18, SPATA46, PLIN5, ANKRD23, PPARA, IFITM1, ROBO4, COLEC11, ASB15, NKX2-5, KLHL31, KLHL38, PTPRM, MSRB2, MYO18B, CNGA3, CYB5D2, ASB2, IFNGR2, ASB11, TNNC1, LDB3, RAG1,
TMOD1, TMEM190, TMTC3, MLYCD, NDUFB4, INPP5A, SDHA, MDH2, IVD, CHCHD3, ABRA, AFAP1L1, SLC7A4, STRIP2, ASB3, SDHAF2, KIZ, CATSPER2, CYP24A1, ETFA, FXN, OGDH, NMNAT3, OR5M10, NDUFS8,
MRPL30, PTGES2, NDUFS3, ECI1, PKP2, KIF16B, E2F6, SYT7, EHD4, TCP11L2, MRPL16, RAB12, SRL, MRPL14, CISD2, COQ10A, SVIL, ACADL, CINP, ASPH, NDUFA1, WIPI1, CPT2, APIP, MPV17,
FYCO1, ENDOG, GPC1, PRKAA2, VLDLR, CCNG1, TFB2M, AS3MT, COX4I1, NDUFB9, APOO, BCS1L, PMPCB, MRPL51, OR6K6, GRSF1, IFT81, PTCD2, MRPL21, SLC20A2, ETFB, PGM3, TMEM69, FEM1A, ZNF106,
MTRES1, TP53INP2, FABP3, GALP, PPTC7, CHRNG, ISCA2, SOD2, ACADM, TMED4, TTC32, C4orf33, CEP250, CUL5, ART4, SMPX, GMPR, MYCT1, C5AR2, COX6B1, MDH1, IDH3A, PRDX3, COA5, LRRC27,
PHYHD1, NDUFA6, SLC25A20, PDK2, CRIP2, CMSS1, KSR2, OR8I2, MRPL23, LRPPRC, PKIG, PYGM, SGCB, TUFM, SDHD, SLC12A7, SORBS1, KLHL21, COQ5, PDK4, ECI2, KDR, BAHCC1, MMUT, EMC2,
AP5S1, CTNNA3, MGRN1, CYC1, MRPS31, DNAH17, FZD10, IL11, TWF2, SDR39U1, DNAJA2, ATP5F1D, CLYBL, TANGO2, OR11H6, NOTUM, TMTC1, MAST2, NIPAL3, HYAL3, UBASH3A, TBATA, RPL3L, SCUBE2, GPR22,
SYNPO2L, FHOD3, CABCOCO1, EXD1, TSPAN11, MOS, PDPR, LMOD3, SLC47A1, CCL25, FBXO32, CAV3, HSPB2, TMEM182, DHRS7C, DAND5, ANKRD1, LRRC3B, CLCNKA, POPDC3, IRX4, MMRN2, SGCG, RXRG, HJV,
RAB3IP, HIPK3, PHEX, TNFRSF8, PDE3A, NINJ2, PTGES3L, SLC25A42, CYP4A11, NRAP, PGAM2, POPDC1, LRRTM1, IFNA8, KLHL30, PTPRB, CCR9, SLC10A1, MYOCD, AFG1L, MYPN, SLC2A4, CAVIN4, MLF1, SLC26A3,
IL5, HACD1, SLC49A4, KCNIP2, NPSR1, OR51E2, MRNIP, TUBA8, HSPA12B, RASIP1, ALG6, SMPD1, ABCB8, SLC22A24, OR4C6, C17orf107, ZSWIM5, TIMM21, ECSIT, PHACTR2, TIMM17A, ARHGEF15, ADGRF5, PTCD3, ACO2,
ZBTB20, DNAJB3P, RAPH1, CRYAB, CCDC190, CREB5, GBP5, UQCRC1, OR1B1, VDAC1, SORBS2, USP28, MMADHC, MRPL34, ARMC1, ACYP2, ANTXR2, GPR33, OR4K5, MCRIP2, CLCNKB, KCNQ1, HECTD1, C8orf82, CS,
PACS1, ZNF691, RANGRF, S100A1, GPR139, KCNJ3, COX7A2, FGF16, SMIM20, DNAJA3, MFSD8, DMAC2L, HADH, CORO6, SYNGR1, HINT3, DNAJB4, CBR4, DTNBP1, PRKACA, CD36, CLIP1, COPG2, AANAT, DLST,
PHPT1, LPL, MRPS18A, DCAF8, NDUFAF8, ORC4, ESAM, ULK2, HIBCH, UGP2, CCDC97, SPEG, KIF1B, OR5I1, AKAP6, TRAK2, ACAT1, MAPKAPK2, MSL3, ABCC8, GATB, IFNB1, RPP40, ENO3, ZIC4,
GJA3, WDR38, RPSA, GPCPD1, ACAA2, CEP192, SLC25A3, GARIN5B, SMCP, LSM1, TIMM29, FICD, PIGP, NFS1, APOOL, GOT2, PPA2, MTX2, NSUN4, PLA2G2C, PYGB, PPM1N, DCUN1D2, MYOD1, MAGEA7P,
DCDC2, MYL4, GUCY2EP, UXT, NDUFC2, JPH2, MDC1, CEP68, CST11, EHBP1, SYNC, SLC22A8, DDO, FLNC, OR4D1, UBQLNL, HCRT, KCNK3, LYSMD4, DHODH, PGM5, TIE1, CAND2, MITF, THAP4,
FABP1, CD300E, CD300LG, POLR2A, TBX5, XRN1, LAMA4, PDHX, OR51G2, SLC35D2, PHTF2, TTC12, PACSIN3, RNLS, ASB5, OSTN, SHLD1, SLC4A3, PROX1, OR2K2, GCM2, NELL1, ANKRD27, LOC102288414, LYRM9,
TEK, KLF14, HOPX, TXN2, KBTBD12, MRS2, FLOT1, DES, SUCLA2, CISD1, CD180, TSKU, PGR, ZNF717, OSBPL10, MID1, STRN3, SLC16A7, MYL12B, TCF7, KGD4, SLC26A1, SMYD2, TRIM66, TIMMDC1,
MRPL13, MRPL53, ANAPC16, BCAM, MRPS9, CCSER2, RDH14, GUF1, ZBTB16, TSPAN3, PRPF19, OR56B4, DSCAML1, ZCCHC8, COMMD6, ZCRB1, RGS5, MPC2, SNRPB2, PGM2, DUSP18, ACSS1, SNTB1, CDC26, WNT8A,
MRPL46, KCNJ5, NDUFS5, EDAR, TACC2, BICD2, NPNT, RYR2, LRRFIP2, RNF10, WFS1, CCDC90B, PTGFR, FAHD1, NAMPT, OR10G2, TMEM106B, UBL4A, ACSL1, DUSP23, ATP5MK, CCDC177, SATB1, ABLIM3, IL10RB,
GOT1, MRPL22, PLIN3, ABCB7, GAPDHS, FKRP, RMND1, CRK, LOXL1, CNN1, COA7, SLC43A3, PHYH, FBXL22, ADCY6, RFX6, LKAAEAR1, FCN1, NUDT13, NUDT7, C5orf63, MRPS24, PKIA, ELMOD3, NCEH1,
GLTPD2, ASB12, FSD2, TMEM26, CHRND, PIK3C2G, CD8A, NLRP6, ZFP3, VEGFA, POLR2L, TBC1D4, MCEE, AK1, HMCN1, ADCY4, FBXL21P, MRPL2, TNS2, CIAO3, DOK7, SOX7, AWAT1, FGD5, PLA2G5,
TRAT1, SCGB1C1, HSPB3, PPP1R3D, MAFK, FLT1, NLRP10, FABP2, SOX15, UPK3B, SRPK3, ANKEF1, ZFPM2, KCNA5, C10orf62, VSIG4, GPR101, ARHGEF37, THEMIS, CCDC54, MBD5, CHST4, ONECUT3, CDH5, LRGUK,
CDH6, PARVB, SBSPON, TCP10L3, LMO7, TMEM38A, KIAA1549, CAPN8, OR52A1, HIBADH, RTBDN, KCNQ1OT1, INTU, TMEM100, AFG3L2, VDAC2, HSD17B3, NEDD1, R3HDM2, OAS2, ZNF174, RPL7L1, CHCHD10, MDP1, P2RY4,
SLC25A34, CARD19, ADCY1, PRR30, DENND4B, MYSM1, PSTK, RGSL1, PPARGC1B, MRPL12, ZRSR2P1, CD93, CPEB3, USP19, PAM, RAB27B, MRPS28, PDE5A, SMDT1, SULT1A1, THAP12, ENTPD5, USP40, ZNF329, MS4A12,
NDUFAF4, PIAS1, KPNA1, KCNA7, CHCHD1, SLMAP, METRNL, OR56A5, MCUR1, TMEM201, VAMP5, SMTN, LGSN, MAPKAPK5, SELENOV, MTCL2, INTS9, SPPL2C, STRM, TRPM5, KCMF1, BAG2, PDCD5, HBP1, ZNF804B,
METTL5, CUL3, VWA5B1, AGTR1, SIK1, PM20D1, PCYT1A, ACADS, TNS1, COMMD2, STYXL2, CD247, BTBD1, CDH2, CLEC18B, SOFU1, GRK5, SYDE2, GSTK1, DNAJC15, UQCC2, ACAD11, XK, NOL12, HK2,
NETO1, BLTP2, G6PC2, POLDIP2, CD8B, NEK9, PANK1, BCKDHA, TEX36, CFAP20DC, ENG, MAOB, SI, COMMD1, PCCA, STARD7, MTO1, TCTA, ZSWIM2, OR5H2, TMEM209, UBR3, PTPN11, COPS6, SEMA5B,
TCF15, ZNF583, PRKCQ, USP2, PCDHB4, GADD45GIP1, TNFRSF14, NEUROD4, PLIN4, HRK, MRPL18, H4C8, FERMT2, LONP1, POU3F3, TRIM52, KANSL1L, BDKRB2, TEX46, HYCC1, COX4I2, INCA1, P2RX5, MPI, SPRYD4,
BUD13, ADAMTSL4, CYS1, OPTN, ANGPT1, CKM, TNNT1, PLAC1, CLIC5, CD3E, RBP7, LCK, PEX10, COL10A1, SAA1, COX10, RMDN2, CACNA2D1, MC2R, KCNA6, SLC22A1, BCAT2, POLR3H, JOSD2, FEZ2,
SPMIP8, MKRN2, SPINK8, ZSCAN10, BCAP29, HSPB8, TMEM174, P2RY1, RAB28, SARM1, CEBPG, SESN1, TKTL1, ROMO1, CISD3, CCDC83, SMIM19, LYPD8, ZDHHC15, RINT1, KXD1, FXR1, LRRC14B, BFAR, FXR2,
FBLN5, MAGIX, STAT5B, ZNF519, ALKBH5, RPL21, TMPRSS9, EIF2S2, LPIN1, DIS3L, RHOT2, CDC42EP1, UBE2B, FBP2, PTPRQ, OTX2-AS1, RASL12, C6orf136, JAM2, NR1I2, NPR3, VPS13D, RHBDD2, MAGEB1, ATAD1,
PTPN20, OR9A4, MTIF2, MRPL58, CRX, EIF4E2, KIF28P, MGST3, GYS1, HEG1, MYH8, PTCH2, RPL35A, DBT, NRP1, TMEM144, IL22RA2, PKD1L3, TAAR6, TNFSF4, VWA8, STARD3, AMACR, LGR6, OR4L1,
TAOK2, GUCA2B, DAG1, FIG4, KYAT3, IFT46, AKAP1, IFT70B, NLRP4, PP2D1, ZNF14, CHCHD2, COG6, HES2, RNF13

Low expression (505):
HMGCR, INO80E, RFT1, BAG4, VHL, CCDC174, TFF2, PAPPA2, PSME3IP1, UTS2R, NR2C2AP, SNAPC4, WDR53, VCPKMT, TBC1D13, RGS3, NRSN1, RTF2, BORCS5, SLC29A3, SYT5, RANBP3, RAB4B, SPTLC1, PGGHG,
PPP1R16A, SEL1L3, LRRC8D, GTPBP6, USP12, RUFY4, SNX11, TPGS1, TOR1A, OSGIN2, TUT1, LRFN3, GALNS, SHANK2, ARF3, COMMD10, DHCR24, NCDN, ARPC4, PRKCI, KDM5B, LOX, FAABTP, PRSS36, WDR4,
NUDT16L1, PEX26, ANGEL1, HGS, WNT3A, EIPR1, PIKFYVE, APOM, COMMD8, TTC4, TADA1, DENR, KHSRP, CHMP1A, SMAP1, MSMO1, VPS51, LAIR1, PTPRE, DDI2, SLC75A1, U2AF2, FAM216B, RCE1, ERG28,
SHPRH, IFT22, REXO4, GLYCAM1, DGKB, FHIP2A, PNPLA6, SPHK2, KRT5, FBXW9, ZNF398, SLC35H1, RIBC2, SSC4D, TRMT61A, PTPN13, ATG101, UNC5A, ACTR5, NPC1L1, MUM1, FOXB2, SPNS1, IKBKB, CHCT1,
SLC35A2, PDK3, HSD17B12, EEF1A1, ATP6V1A, DHX37, CHODL, HLA-DOB, SCAP, FBXO28, GRK3, CPLANE1, IGSF23, ATP4A, NSDHL, ATP7B, SKIC2, TYW5, PARG, GPS1, AMPD2, PRPSAP1, SEC61A1, NHLH1, PRR3,
SLC25A1, ATG9B, DNAJB6, SAFB2, TMEM183A, ZNF563, ERMP1, STX1A, ERGIC3, TMEM97, TFPT, CLTC, RTL6, CPSF4, HUNK, AXIN2, ABHD17B, AFF4, FAM149B1, RTEL1, TRO, PIGF, NELFCD, ATF4, MPDU1,
TADA2A, VPS37D, GATAD2A, INF2, PRPSAP2, ELP6, AHCY, CNOT9, SETD4, WDR74, GCLC, RNF40, SHQ1, MYDGF, WHR1, PSMD5, VPREB1, TMEM222, SDC4, SEMA4C, VPS37B, YWHAB, ITGB7, DPP7, PEX14,
MAP7, TCIRG1, CMPK1, DYRK3, PMM1, CEP170B, DHX29, TSR3, RAB40C, DAPK3, IDI1, SLC7A5, RPS19BP1, SLC9A5, ZFHX2, VPS35L, TSPAN15, ZNHIT2, AKT2, SLC8B1, EGLN2, DPH2, STRIP1, TNK2, OLFML1,
ACTG1, COX6A1, CDK9, STPG3, LRRC59, SEC23B, TOGARAM1, UBAC2, XPOT, SMARCAL1, EIF5, ARFGAP3, PAFAH1B3, HMGXB3, SLC35C1, NUDCD1, DLG5, NT5C, DNAI2, ZNF394, SUMO3, WFDC2, SDAD1, SUPT6H, H2AJ,
ZDHHC12, TMEM68, DLL4, GALNT16, EEIG1, KRT71, MTMR4, CARHSP1, CSNK1D, PPIA, API5, WDR36, NANP, ARB2A, PKLR, FAAP20, GPAA1, SSR1, DLK1, EMB, UNKL, PYGO2, GATD1, EEFSEC, DCTN5,
LHFPL5, LRRC75B, ATP6V1B2, ZNF598, CWC15, EEF1AKMT2, CLCN5, FAM171A1, SPG21, ROGDI, OGFOD2, YARS1, RMDN3, USF1, PHC2, GTF3C5, COPA, MAN2B2, NACC2, SSB, ACAT2, ATP6V0D1, NCAN, GIN1, PTPA,
ATF6B, GPRIN1, BDP1, ACKR1, UTP15, SLC71A1, VARS2, NHP2, PGS1, IP6K2, RNF220, PAPSS1, POLD3, COPG1, CTHRC1, C1QTNF6, ENOPH1, MCMDC2, CHST12, ZNF580, KATNBL1, RYBP, FASTKD3, PRKAR2B, ADCK5,
RBM27, ASNS, TMEM121, SELENOF, SLC35B4, COTL1, SPPL3, ABI1, TTC24, RPL3, ACLY, CEP131, CIB4, KLHDC10, TRIM26, ERP29, RNF26, SUCO, PUS7, TTC27, THUMPD1, INPP5F, AP5M1, INTS2, FMR1,
PRM3, HEXIM2, SLC71A2, ELMO2, SYT10, BSCL2, TBC1D14, BMP5, ATP13A1, KIAA0753, ANO2, GNPDA1, DGKQ, RBM22, INTS12, COMMD7, SYNPR, AJM1, CD82, TAB3, MYOM3, MED26, ARF1, LIMK2, ARMC5,
NRBF2, MTPN, ARHGAP22, EIF3D, RSRC1, POLR3D, ISL2, ITCH, RPS6KA1, HAPSTR1, RCBTB1, PPP1R3G, NSF, PGRMC1, ZBTB45, SFT2D1, TLE2, SRRT, KDM1A, CLTA, ADAR, GPR162, NVL, C8orf76, UBE2Q1,
GBF1, EIF3E, ISG15, LYRM7, ADSS2, MYO6, WDR62, RAD9A, DYNLL1, SLC25A17, LRRC41, EIF5A, MACIR, SLC35A3, GANAB, ALG12, PMVK, AAMP, CD2BP2, AACS, ACSL4, MLEC, TXNL1, IER5L, FBXL20,
TNPO2, THSD7A, GMFB, ARL14EP, BEX3, RALGDS, PADI2, TIAM2, ARL6IP1, IP6K1, ITGAE, GNB2, ABCA3, EHMT2, SLC37A3, PHF6, TSPAN14, TXNL4A, LRRC45, HPS4, TMEM128, RBM26, CALM2, AMMECR1L, TM9SF4,
KRTCAP3, CDK11B, GMCL1, FRMPD1, GLYR1, RPUSD1, KRTAP26-1, NUP58, UBQLN1, COG3, JSRP1, YTHDF1, COPZ1, NAPG, ELP2, KIF21A, MGAT2, DYNC2I2, NOL6, SSRP1, MRGPRD, UBB, DDX41, ARHGEF18, TBK1,
IMPA1, THSD4, TAMALIN, VPS33B, TCTN2, BOP1, UCK1, BBS2, DUSP14, INSIG1, RBSN, ELOVL5, TRAPPC14, RNF145, SPNS3, ENO1, L1CAM, FKBP2, ATP1B3, URGCP, CFAP298, PPIL4, PHGDH, P4HA3, RIPK1,
SF3A3, THPO, UBE2E1, NCBP2, FBXO16, BAX, PROSER2, ZCWPW1, GALR2, TRAF3, NOA1, BOLA2, EEF2, JAG2, TTC13, LXN, FADS2, INSM1, NIPSNAP3A, SMARCB1, B3GLCT, CSNK1G1, SLC15A4, ZNF771, RNF149,
NADK, WDR59, NEU1, RHBDL3, TXLNA

Gene set: heart
1: A hollow muscular organ of vertebrate animals that by its rhythmic contraction acts as a force pump maintaining the circulation of the blood. 2: A structure in an invertebrate animal functionally analogous to the vertebrate heart. (BRENDA Tissue and Enzyme Source Ontology, BTO_0000562)
